radial glial cell differentiation
Homo sapiens, Gene Ontology annotations

The process in which neuroepithelial cells of the neural tube give rise to radial glial cells, specialized bipotential progenitors cells of the brain. Differentiation includes the processes involved in commitment of a cell to a specific fate.

Identifier: GO:0060019
Parent terms: is a glial cell differentiation
Child terms with annotated genes: forebrain radial glial cell differentiation (3)
Aspect: biological process
Evidence codes: IEA electronic annotation; ISS sequence or structural similarity

Genes annotated directly (3):
- FGF10 (fibroblast growth factor 10): involved in, ISS; IEA
- GPR157 (G protein-coupled receptor 157): involved in, ISS; IEA
- STAT3 (signal transducer and activator of transcription 3): involved in, ISS

Further genes annotated to more specific terms (3):
HES1, METTL14, METTL3
